Falco sparverius: curated Gene Ontology annotations
Source: UniProt-GOA
Evidence codes: ISS sequence or structural similarity

mitochondrial inner membrane (cellular component, GO:0005743)
- MT-CYB (Cytochrome b): located in, ISS
